abnormal vascular smooth muscle morphology
Mus musculus, Mouse Genome Informatics, Mammalian Phenotype annotations of single-gene genotypes

any structural anomaly of the nonstriated, involuntary muscle tissue of the blood vessels

Identifier: MP:0005592
Parent terms: is a abnormal smooth muscle morphology; is a abnormal blood vessel morphology
Child terms with annotated genes: vascular smooth muscle hypertrophy (8); vascular smooth muscle hypotrophy (4); vascular smooth muscle hypoplasia (14); vascular smooth muscle hyperplasia (10); abnormal aorta smooth muscle morphology (14); abnormal vascular smooth muscle development (1)

Genes whose perturbation gives this phenotype (45):
- Enpp1 (ectonucleotide pyrophosphatase/phosphodiesterase 1): Enpp1<tm1Gdg>/Enpp1<tm1Gdg> PMID:15625282
- Klf2 (Kruppel-like transcription factor 2 (lung)): Klf2<tm1Jml>/Klf2<tm1Jml> PMID:9367982
- Ccm2 (cerebral cavernous malformation 2): Ccm2<tm1Sbn>/Ccm2<tm1Sbn> PMID:21596842
- Sgcb (sarcoglycan, beta (dystrophin-associated glycoprotein)): Sgcb<tm1Kcam>/Sgcb<tm1Kcam> PMID:10678176
- S1pr1 (sphingosine-1-phosphate receptor 1): S1pr1<tm1Rlp>/S1pr1<tm1Rlp> PMID:11032855
- Eln (elastin): Eln<tm1Dyl>/Eln<tm1Dyl> PMID:9607766; Eln<tm1Dyl>/Eln<+> PMID:9819363
- Mir145a (microRNA 145a): Mir145a<tm1Eno>/Mir145a<tm1Eno> PMID:19720868
- Ankrd17 (ankyrin repeat domain 17): Ankrd17<tm1.1Yty>/Ankrd17<tm1.1Yty> PMID:19619540
- Cxcl12 (C-X-C motif chemokine ligand 12): Cxcl12<tm1Tng>/Cxcl12<tm1Tng> PMID:23395391
- Map3k7 (mitogen-activated protein kinase kinase kinase 7): Map3k7<Gt(XB444)Byg>/Map3k7<Gt(XB444)Byg> PMID:16556914
- Notch3 (notch 3): Notch3<tm1Grid>/Notch3<tm1Grid> PMID:15545631; Notch3<tm1Grid>/Notch3<tm1Grid> PMID:26563570
- Pdgfb (platelet derived growth factor subunit B): Pdgfb<tm3.1Cbet>/Pdgfb<tm3.1Cbet> PMID:12897053
- Rapgef1 (Rap guanine nucleotide exchange factor (GEF) 1): Rapgef1<Gt(pGT1.8geo)5Pgr>/Rapgef1<Gt(pGT1.8geo)5Pgr> PMID:12466202
- Parva (parvin, alpha): Parva<tm1Ref>/Parva<tm1Ref> PMID:19798050
- Gpr4 (G protein-coupled receptor 4): Gpr4<tm1Witt>/Gpr4<tm1Witt> PMID:17145776
- Cxcr4 (C-X-C motif chemokine receptor 4): Cxcr4<tm1Tng>/Cxcr4<tm1Tng> PMID:23395391
- Tgfbr1 (transforming growth factor, beta receptor I): Tgfbr1<tm1Spo>/Tgfbr1<tm1Spo> PMID:16344855
- Plekha1 (pleckstrin homology domain containing A1): Plekha1<Gt(ROSA)82Sor>/Plekha1<Gt(ROSA)82Sor> PMID:19056881
- Nppa (natriuretic peptide type A): Nppa<tm1Unc>/Nppa<tm1Unc> PMID:10330043
- Eng (endoglin): Eng<tm1Dyl>/Eng<tm1Dyl> PMID:10348742; Eng<tm1Hma>/Eng<+> PMID:10625534; Eng<tm1Hma>/Eng<tm1Hma> PMID:15548578
- Efemp2 (epidermal growth factor-containing fibulin-like extracellular matrix protein 2): Efemp2<tm1.2Hiya>/Efemp2<tm1.2Hiya> PMID:20019329
- Myocd (myocardin): Myocd<tm1Eno>/Myocd<tm1Eno> PMID:12867591
- Shh (sonic hedgehog signaling molecule): Shh<tm1(EGFP/cre)Cjt>/Shh<tm1(EGFP/cre)Cjt> PMID:23873040
- Sgpl1 (sphingosine phosphate lyase 1): Sgpl1<Gt(ROSA)78Sor>/Sgpl1<Gt(ROSA)78Sor> PMID:19056881
- Mapk7 (mitogen-activated protein kinase 7): Mapk7<tm1Kda>/Mapk7<tm1Kda> PMID:12093914
- Des (desmin): Des<tm1Cba>/Des<tm1Cba> PMID:8626040
- Fn1 (fibronectin 1): Fn1<tm4Hyn>/Fn1<tm4Hyn> PMID:17706958
- Shc1 (src homology 2 domain-containing transforming protein C1): Shc1<tm1Paw>/Shc1<tm1Paw> PMID:10809671
- Itga7 (integrin alpha 7): Itga7<tm1Burk>/Itga7<tm1Burk> PMID:16003770
- Cacnb3 (calcium channel, voltage-dependent, beta 3 subunit): Cacnb3<tm1Acv>/Cacnb3<tm1Acv> PMID:12920136
- Esr2 (estrogen receptor 2 (beta)): Esr2<tm1Unc>/Esr2<tm1Unc> PMID:11799247
- Stk11 (serine/threonine kinase 11): Stk11<tm1Tpm>/Stk11<tm1Tpm> PMID:11509733; Stk11<tm2.1Tpm>/Stk11<tm2.1Tpm> PMID:11509733
- Ptprj (protein tyrosine phosphatase receptor type J): Ptprj<tm1Taka>/Ptprj<tm1Taka> PMID:12588999
- Agtr2 (angiotensin II receptor, type 2): Agtr2<tm1Gsb>/Y PMID:10373225
- Dll4 (delta like canonical Notch ligand 4): Dll4<tm1Nwg>/Dll4<+> PMID:15520367
- Bach1 (BTB and CNC homology 1, basic leucine zipper transcription factor 1): Bach1<tm1Igar>/Bach1<tm1Igar> PMID:16824198
- Plxnd1 (plexin D1): Plxnd1<tm1Joe>/Plxnd1<tm1Joe> PMID:15239958
- Acvrl1 (activin A receptor, type II-like 1): Acvrl1<tm1Enl>/Acvrl1<tm1Enl> PMID:10716993; Acvrl1<tm1Dyl>/Acvrl1<tm1Dyl> PMID:11062473
- Ltbp1 (latent transforming growth factor beta binding protein 1): Ltbp1<tm1Veto>/Ltbp1<tm1Veto> PMID:17804598; Ltbp1<tm2Veto>/Ltbp1<tm2Veto> PMID:17804598
- Rock1 (Rho-associated coiled-coil containing protein kinase 1): Rock1<tm1Liao>/Rock1<+> PMID:18414683
- Bmp4 (bone morphogenetic protein 4): Bmp4<tm2Blh>/Bmp4<+> PMID:16100039
- Crk (Crk proto-oncogene, adaptor protein): Crk<tm1.1Cur>/Crk<tm1.1Cur> PMID:16880535
- Mirc32: Mirc32<tm1.2Eno>/Mirc32<tm1.2Eno> PMID:19720868; Mirc32<tm1Thbr>/Mirc32<tm1Thbr> PMID:19690389
- Adam19 (ADAM metallopeptidase domain 19): Adam19<Gt(Betageo)1Bbl>/Adam19<Gt(Betageo)1Bbl> PMID:14673146
- Calcrl (calcitonin receptor-like): Calcrl<tm1Kmca>/Calcrl<tm1Kmca> PMID:16537897

Further genes annotated to more specific terms (34):
Gulo, Ahr, Tbx1, Zfand5, Mrtfb, Adora2a, Pgr, Thbs1, Tmsb4x, Lpar4, Plod1, Ada, Abcc9, Lox, Idua, Vav2, Hhex, Lmna, Ren1, Mgp, Agt, Thsd4, Nrp1, Pros1, Smad5,
Ramp2, Ntf3, Prkcd, Foxm1, Pdc, Serpind1, Bmal1, Gt(ROSA)26Sor, Col3a1
